# L-serine biosynthetic process

Organism: Bos taurus
Source: Gene Ontology annotations
Aspect: biological process
Evidence codes: IBA biological aspect of ancestor; IEA electronic annotation; ISS sequence or structural similarity

The chemical reactions and pathways resulting in the formation of L-serine.

Genes annotated directly (3):
- PSPH (phosphoserine phosphatase): involved in, IEA; ISS; IBA
- PSAT1 (phosphoserine aminotransferase 1): involved in, IEA; IBA
- PHGDH (phosphoglycerate dehydrogenase): involved in, IEA

Identifier: GO:0006564
Synonyms: L-serine anabolism; L-serine biosynthesis; L-serine formation; L-serine synthesis
Parent terms: is a L-serine metabolic process; is a serine family amino acid biosynthetic process; is a proteinogenic amino acid biosynthetic process
